Spinal stenosis
Homo sapiens, Enrichr library PheWeb 2019

Set type: genes mapped to variants associated with a trait
Resource: http://pheweb.sph.umich.edu/

Genes (37):
- AAK1 (AP2 associated kinase 1)
- AKT3 (AKT serine/threonine kinase 3)
- BICC1 (BicC family RNA binding protein 1)
- BMP2K (BMP2 inducible kinase)
- C8orf34 (chromosome 8 open reading frame 34)
- CADPS (calcium dependent secretion activator)
- CDK20 (cyclin dependent kinase 20)
- CELF4 (CUGBP Elav-like family member 4)
- CELF5 (CUGBP Elav-like family member 5)
- CLEC18A (C-type lectin domain family 18 member A)
- CPT1A (carnitine palmitoyltransferase 1A)
- DMAC1 (distal membrane arm assembly component 1)
- DNAH8 (dynein axonemal heavy chain 8)
- DOCK10 (dedicator of cytokinesis 10)
- EPHA5 (EPH receptor A5)
- FOXN3 (forkhead box N3)
- FYB1 (FYN binding protein 1)
- GFPT1 (glutamine--fructose-6-phosphate transaminase 1)
- GRIK2 (glutamate ionotropic receptor kainate type subunit 2)
- KCNJ6 (potassium inwardly rectifying channel subfamily J member 6)
- KLRG2 (killer cell lectin like receptor G2)
- LEF1 (lymphoid enhancer binding factor 1)
- MLEC (malectin)
- MT1B (metallothionein 1B)
- MTAP (methylthioadenosine phosphorylase)
- NCMAP (non-compact myelin associated protein)
- NFAT5 (nuclear factor of activated T cells 5)
- NFU1 (NFU1 iron-sulfur cluster scaffold)
- RP11-145E5.5
- SEPTIN14 (septin 14)
- SMIM21 (small integral membrane protein 21)
- STK26 (serine/threonine kinase 26)
- TCP10L (t-complex 10 like)
- TRIML1 (tripartite motif family like 1)
- TSHB (thyroid stimulating hormone subunit beta)
- TTC7B (tetratricopeptide repeat domain 7B)
- TXN (thioredoxin)
